Organism: Homo sapiens
Source: DGIdb

Targets (35):
- NTRK3 (neurotrophic receptor tyrosine kinase 3): CGI
- PRKCZ (protein kinase C zeta): inhibitor; ChEMBL
- FGFR1 (fibroblast growth factor receptor 1): CIViC, JAX-CKB
- PDGFRA (platelet derived growth factor receptor alpha): inhibitor; ChEMBL, MyCancerGenome
- IDH2 (isocitrate dehydrogenase (NADP(+)) 2): JAX-CKB
- IL2 (interleukin 2): NCI
- CBL (Cbl proto-oncogene): JAX-CKB
- NPM1 (nucleophosmin 1): FDA, PharmGKB
- PRKCH (protein kinase C eta): inhibitor; ChEMBL
- LATS1 (large tumor suppressor kinase 1): inhibitor; GuideToPharmacology
- YES1 (YES proto-oncogene 1, Src family tyrosine kinase): DTC
- PIK3CA (phosphatidylinositol-4,5-bisphosphate 3-kinase catalytic subunit alpha): NCI
- PRKD3 (protein kinase D3): inhibitor; ChEMBL
- PDGFRB (platelet derived growth factor receptor beta): inhibitor; ChEMBL
- JAK2 (Janus kinase 2): JAX-CKB
- FGFR3 (fibroblast growth factor receptor 3): CIViC
- PRKD1 (protein kinase D1): inhibitor; ChEMBL
- PIK3CB (phosphatidylinositol-4,5-bisphosphate 3-kinase catalytic subunit beta): NCI
- PRKCD (protein kinase C delta): inhibitor; ChEMBL
- LATS2 (large tumor suppressor kinase 2): inhibitor; GuideToPharmacology
- PRKCG (protein kinase C gamma): inhibitor; ChEMBL, TTD
- HSPA4 (heat shock protein family A (Hsp70) member 4): NCI
- JAK3 (Janus kinase 3): JAX-CKB
- PRKCB (protein kinase C beta): inhibitor; ChEMBL
- JAK1 (Janus kinase 1): JAX-CKB
- KDR (kinase insert domain receptor): inhibitor; ChEMBL, MyCancerGenome
- PRKCI (protein kinase C iota): inhibitor; ChEMBL
- KIT (KIT proto-oncogene, receptor tyrosine kinase): inhibitor; CIViC, ChEMBL, FDA, JAX-CKB, MyCancerGenome, MyCancerGenomeClinicalTrial, PharmGKB
- IL6 (interleukin 6): NCI
- PRKCE (protein kinase C epsilon): inhibitor; ChEMBL
- STK32B (serine/threonine kinase 32B): DTC
- TNF (tumor necrosis factor): NCI
- PRKCA (protein kinase C alpha): inhibitor; ChEMBL, MyCancerGenome
- PRKCQ (protein kinase C theta): inhibitor; ChEMBL
- FLT3 (fms related receptor tyrosine kinase 3): inhibitor; CGI, CIViC, ChEMBL, DoCM, FDA, GuideToPharmacology, JAX-CKB, MyCancerGenome, MyCancerGenomeClinicalTrial, OncoKB, PharmGKB, TdgClinicalTrial

Compound: MIDOSTAURIN
